# PLASMA CELL GT MATURE BCELL

Organism: Homo sapiens
Source: SignatureDB (Staudt laboratory)

Genes (38):
- ABCG2
- ARF3
- CASP10
- CCL3
- CD38
- CD59
- CFLAR
- COX15
- CXCL2
- CYP2E1
- CYP51A1
- ETV5
- GFI1
- GLA
- GOLGB1
- HCAR3
- HCST
- IER3
- INSR
- ITGA6
- MMP9
- MZB1
- OS9
- PDIA5
- PRDM1
- PRDX4
- RGS1
- RRAGD
- SDC1
- SELPLG
- SLAMF7
- SLC1A4
- SSR3
- TIMP1
- TNFAIP3
- UPP1
- VDR
- WNT5B
